# Superficial Zone B Cell, spleen

Organism: Homo sapiens
Source: Human Reference Atlas ASCT+B tables
Organ: spleen
References: https://doi.org/10.1111/imm.12469; https://doi.org/10.1182/blood-2004-01-0346

Gene markers (4):
IGHM+, CD1c+, CD1d+, IL6+

Protein markers (7):
- CD1c++
- CD20+
- CD21+
- CD23-
- CD27+
- IgD+/-
- IgM++

Located in: Superficial Zone
